Organism: Bos taurus
Source: Gene Ontology annotations
Aspect: biological process
Evidence codes: IBA biological aspect of ancestor; IEA electronic annotation

Genes annotated directly (2):
- ELANE (elastase, neutrophil expressed): involved in, IEA
- TREM1 (triggering receptor expressed on myeloid cells 1): involved in, IBA

GO term: neutrophil-mediated killing of gram-negative bacterium
The directed killing of a gram-negative bacterium by a neutrophil.
Identifier: GO:0070945
Synonyms: neutrophil mediated killing of gram-negative bacterium
Parent terms: is a neutrophil-mediated killing of bacterium; part of defense response to Gram-negative bacterium
